Gene set: Proteins Involved in Fragile X Syndrome
Species: Homo sapiens
Database: Enrichr library Elsevier Pathway Collection
Set type: genes taking part in a curated pathway
Resource: http://www.transgene.ru/disease-pathways/

Genes (24):
- AGAP2 (ArfGAP with GTPase domain, ankyrin repeat and PH domain 2)
- SHANK1 (SH3 and multiple ankyrin repeat domains 1)
- FXR1 (FMR1 autosomal homolog 1)
- GSK3B (glycogen synthase kinase 3 beta)
- MMP9 (matrix metallopeptidase 9)
- KCNT1 (potassium sodium-activated channel subfamily T member 1)
- BDNF (brain derived neurotrophic factor)
- NOS2 (nitric oxide synthase 2)
- GRM1 (glutamate metabotropic receptor 1)
- MIR129-1 (microRNA 129-1)
- MIR221 (microRNA 221)
- MIR101-1 (microRNA 101-1)
- MEF2A (myocyte enhancer factor 2A)
- ESR1 (estrogen receptor 1)
- FXR2 (FMR1 autosomal homolog 2)
- FMR1 (fragile X messenger ribonucleoprotein 1)
- ADAM10 (ADAM metallopeptidase domain 10)
- MIR132 (microRNA 132)
- GRM5 (glutamate metabotropic receptor 5)
- HTR7 (5-hydroxytryptamine receptor 7)
- MIR125B1 (microRNA 125b-1)
- MKNK1 (MAPK interacting serine/threonine kinase 1)
- CAV1 (caveolin 1)
- APP (amyloid beta precursor protein)
